Cratogeomys goldmani subsp. rubellus: curated Gene Ontology annotations
Source: UniProt-GOA
Evidence codes: ISS sequence or structural similarity

mitochondrial inner membrane (cellular component, GO:0005743)
- MT-CYB (Cytochrome b): located in, ISS
